# positive regulation of T cell proliferation

Organism: Mus musculus
Source: Gene Ontology annotations
Aspect: biological process
Evidence codes: IBA biological aspect of ancestor; IC inferred by curator; IDA direct assay; IEA electronic annotation; IGI genetic interaction; IMP mutant phenotype; ISO sequence orthology; ISS sequence or structural similarity

Any process that activates or increases the rate or extent of T cell proliferation.

Genes annotated directly (48):
- Btnl2 (butyrophilin-like 2): acts upstream of or within, IMP PMID:16751379
- Card11 (caspase recruitment domain family, member 11): acts upstream of or within, IMP (positively regulates T cell proliferation) PMID:12867038
- Carmil2 (capping protein regulator and myosin 1 linker 2): acts upstream of or within, IMP PMID:23793062
- Ccdc88b (coiled-coil domain containing 88B): involved in, IMP PMID:25403443
- Ccl19 (C-C motif chemokine ligand 19): involved in, IDA PMID:15845453
- Ccr7 (C-C motif chemokine receptor 7): involved in, IC PMID:15845453
- Cd276 (CD276 antigen): acts upstream of or within, IMP PMID:16751379 | involved in, IEA; ISO
- Cd28 (CD28 antigen): acts upstream of or within, IMP (positively regulates T cell proliferation) PMID:10791997; IDA PMID:12867038; IDA (positively regulates T cell proliferation) PMID:12925852; IDA (positively regulates T cell proliferation) PMID:15240667; 1 more | involved in, ISS; IBA; IEA; ISO
- Cd3e (CD3 antigen, epsilon polypeptide): acts upstream of or within, IDA (positively regulates T cell proliferation) PMID:10072077; IDA (positively regulates T cell proliferation) PMID:10485657; IDA (positively regulates T cell proliferation) PMID:12874832; IDA (positively regulates T cell proliferation) PMID:15368291 | involved in, ISO; IEA
- Cd80 (CD80 antigen): acts upstream of or within, IGI with Cd86 PMID:23793062 | involved in, ISO
- Cd86 (CD86 antigen): acts upstream of or within, IGI with Cd80 PMID:23793062 | involved in, ISO
- Coro1a (coronin, actin binding protein 1A): acts upstream of or within, IMP (positively regulates T cell proliferation) PMID:18199416
- Dhps (deoxyhypusine synthase): acts upstream of or within, IMP PMID:24196968
- Dnaja3 (DnaJ heat shock protein family (Hsp40) member A3): acts upstream of or within, IMP PMID:15879105
- Efnb1 (ephrin B1): acts upstream of or within, IDA (positively regulates T cell proliferation) PMID:15502157
- Havcr2 (hepatitis A virus cellular receptor 2): involved in, IMP PMID:24567532
- Hes1 (hes family bHLH transcription factor 1): acts upstream of or within, IMP (positively regulates T cell proliferation) PMID:15870295
- Ifng (interferon gamma): acts upstream of or within, IDA (positively regulates T cell proliferation) PMID:16280321
- Il12a (interleukin 12a): acts upstream of or within, IDA (positively regulates T cell proliferation) PMID:11057672 | involved in, ISO
- Il12b (interleukin 12b): acts upstream of or within, IDA (positively regulates T cell proliferation) PMID:11057672 | involved in, IEA; ISO
- Il15 (interleukin 15): acts upstream of or within, IMP PMID:10704459 | involved in, IBA
- Il2 (interleukin 2): acts upstream of or within, IDA (positively regulates T cell proliferation) PMID:1588041; IMP PMID:22968459 | involved in, ISO
- Il21 (interleukin 21): acts upstream of or within, ISO | involved in, IEA; ISO
- Il23a (interleukin 23, alpha subunit p19): involved in, IBA; IEA; ISO
- Il2ra (interleukin 2 receptor, alpha chain): involved in, ISO; IEA
- Il4 (interleukin 4): acts upstream of or within, IDA (positively regulates T cell proliferation) PMID:1588041; IDA PMID:18997793
- Itgal (integrin alpha L): acts upstream of or within, IMP PMID:1346270
- Jak2 (Janus kinase 2): involved in, IDA PMID:11114383; ISO
- Jak3 (Janus kinase 3): involved in, ISS; ISO
- Nckap1l (NCK associated protein 1 like): involved in, IMP PMID:19015308; ISS; IEA; ISO
- Nr5a2 (nuclear receptor subfamily 5, group A, member 2): involved in, IMP PMID:31328159
- Pdcd1lg2 (programmed cell death 1 ligand 2): acts upstream of or within, IDA PMID:11283156
- Pnp (purine-nucleoside phosphorylase): acts upstream of or within, IMP (positively regulates T cell proliferation) PMID:16964310; IMP (positively regulates T cell proliferation) PMID:9122228; ISO
- Prkcq (protein kinase C, theta): acts upstream of or within, IMP (positively regulates T cell proliferation) PMID:12867038
- Ptprc (protein tyrosine phosphatase receptor type C): involved in, IMP PMID:8334701
- Sash3 (SAM and SH3 domain containing 3): acts upstream of or within, IMP (positively regulates T cell proliferation) PMID:16227612
- Selenok (selenoprotein K): acts upstream of or within, IMP (positively regulates T cell proliferation) PMID:21220695
- Slc7a1 (solute carrier family 7 (cationic amino acid transporter, y+ system), member 1): acts upstream of, ISO
- Spn (sialophorin): acts upstream of or within, IDA (positively regulates T cell proliferation) PMID:11380685; IDA PMID:7790813
- Spta1 (spectrin alpha, erythrocytic 1): acts upstream of or within, IMP PMID:7684329
- Tfrc (transferrin receptor): involved in, IDA PMID:26642240; IEA; ISO
- Tnfrsf13c (tumor necrosis factor receptor superfamily, member 13c): acts upstream of or within, IDA (positively regulates T cell proliferation) PMID:15240667; IMP (positively regulates T cell proliferation) PMID:15240667; IDA (positively regulates T cell proliferation) PMID:15368291; IMP (positively regulates T cell proliferation) PMID:15368291 | involved in, IBA
- Tnfsf13b (tumor necrosis factor (ligand) superfamily, member 13b): acts upstream of or within, IDA (positively regulates T cell proliferation) PMID:15240667; IDA (positively regulates T cell proliferation) PMID:15368291
- Tnfsf4 (tumor necrosis factor (ligand) superfamily, member 4): involved in, IBA
- Traf6 (TNF receptor-associated factor 6): involved in, IMP PMID:10421844
- Tyk2 (tyrosine kinase 2): involved in, IDA PMID:11114383; ISO
- Vtcn1 (V-set domain containing T cell activation inhibitor 1): acts upstream of or within, IMP PMID:16751379
- Zp3 (zona pellucida glycoprotein 3): involved in, IDA PMID:15579591

Genes annotated directly: involved in, ISS; IEA; ISO (4):
Cd6, Cd40lg, Aif1, Anxa1

Genes annotated directly: involved in, ISO (18):
- Cd59b (CD59b antigen)
- Il12rb1 (interleukin 12 receptor, beta 1)
- Cd274 (CD274 antigen)
- Cd209e (CD209e antigen)
- Cd209a (CD209a antigen)
- H2-DMb2 (histocompatibility 2, class II, locus Mb2)
- Il12rb2 (interleukin 12 receptor, beta 2)
- H2-DMb1 (histocompatibility 2, class II, locus Mb1)
- Il23r (interleukin 23 receptor)
- Cd1d1 (CD1d1 antigen)
- Cd209c (CD209c antigen)
- Vcam1 (vascular cell adhesion molecule 1)
- Slc4a1 (solute carrier family 4 (anion exchanger), member 1)
- Adk (adenosine kinase)
- Cd59a (CD59a antigen)
- Il6 (interleukin 6)
- Cd4 (CD4 antigen)
- Cd46 (CD46 antigen, complement regulatory protein)

Genes annotated directly: involved in, IEA; ISO (6):
Ccl5 Il1b Il6st Lep Nck1 Nck2

Complexes and other annotated entities (4):
- Interleukin-23 complex: involved in, IDA PMID:11114383
- Interleukin-12 complex: involved in, IDA PMID:11114383
- Interleukin-23-receptor complex: involved in, IDA PMID:11114383
- Interleukin-12-receptor complex: involved in, IDA PMID:11114383

Further genes annotated to more specific terms (36):
- Stat5b (signal transducer and activator of transcription 5B)
- Epo (erythropoietin)
- Rasal3 (RAS protein activator like 3)
- Fadd (Fas associated via death domain)
- Hmgb1 (high mobility group box 1)
- Igf1 (insulin-like growth factor 1)
- Blm (Bloom syndrome, RecQ like helicase)
- Tgfbr2 (transforming growth factor, beta receptor II)
- Stat5a (signal transducer and activator of transcription 5A)
- Il18 (interleukin 18)
- Rps3 (ribosomal protein S3)
- Foxp3 (forkhead box P3)
- Cd244a (CD244 molecule A)
- Zap70 (zeta-chain (TCR) associated protein kinase)
- Irgm1 (immunity-related GTPase family M member 1)
- Ager (advanced glycosylation end product-specific receptor)
- Xcl1 (chemokine (C motif) ligand 1)
- Tnfsf9 (tumor necrosis factor (ligand) superfamily, member 9)
- Cd55 (CD55 molecule, decay accelerating factor for complement)
- Icosl (icos ligand)
- Shh (sonic hedgehog signaling molecule)
- Slamf1 (signaling lymphocytic activation molecule family member 1)
- Cd81 (CD81 antigen)
- Ripk2 (receptor (TNFRSF)-interacting serine-threonine kinase 2)
- Syk (spleen tyrosine kinase)
- Gpam (glycerol-3-phosphate acyltransferase, mitochondrial)
- Ptpn22 (protein tyrosine phosphatase, non-receptor type 22 (lymphoid))
- Bmi1 (Bmi1 proto-oncogene, polycomb ring finger)
- Ppp3ca (protein phosphatase 3, catalytic subunit, alpha isoform)
- Il1a (interleukin 1 alpha)
- Ccr2 (C-C motif chemokine receptor 2)
- Igf2 (insulin-like growth factor 2)
- Pycard (PYD and CARD domain containing)
- Cd55b (CD55 molecule, decay accelerating factor for complement B)
- Igfbp2 (insulin-like growth factor binding protein 2)
- Cd24a (CD24a antigen)

Identifier: GO:0042102
Synonyms: positive regulation of T lymphocyte proliferation; positive regulation of T-lymphocyte proliferation; up regulation of T cell proliferation; up-regulation of T cell proliferation; upregulation of T cell proliferation
Parent terms: is a regulation of T cell proliferation; is a positive regulation of lymphocyte proliferation; is a positive regulation of T cell activation
Regulates: positively regulates T cell proliferation
Child terms with annotated genes: positive regulation of immature T cell proliferation (6); positive regulation of T cell homeostatic proliferation (1); positive regulation of activated T cell proliferation (27); positive regulation of alpha-beta T cell proliferation (28)
